patellar ligament
Mus musculus, Alliance of Genome Resources curated wild-type expression

Identifier: EMAPA:18509
Parent terms: is a skeletal ligament; part of knee joint primordium; part of knee joint
Aspect: anatomical structure

Genes expressed here (4):
- Adamts15 (ADAM metallopeptidase with thrombospondin type 1 motif 15): (TS23, immunohistochemistry) PMID:24220035
- Hoxc10 (homeobox C10): (TS24, RNA in situ) PMID:22972626
- Mmp14 (matrix metallopeptidase 14 (membrane-inserted)): (TS25, RNA in situ) PMID:9325265
- Timp2 (tissue inhibitor of metalloproteinase 2): (TS25, RNA in situ) PMID:9325265
